Organism: Homo sapiens
Source: ChEA3 tissue library, retina
Content: genes co-expressed with the factor in samples of this tissue

Co-expressed genes (300):
TPRKB, BTF3L4, HPF1, TAF11, SRP9, YAE1, CCNJ, RFXAP, CCT6A2P, ACP1, ACTL6A, SAAL1, EXOSC9, HDAC2, VCPKMT, ZSCAN16, PIGF, SHLD3, GPN1, SRSF3, TIPRL, PGBD1, CDC23, ANKRD49, SNRPE,
ZBTB26, MAGOH, LBR, CCNB1IP1, ZNF184, RPL5, LDAH, RIOK2, NFYA, RP9, CBX3, AADAT, ING3, TRMT61B, DHX15, RIOK1, NUDT5, LRRCC1, POLB, OBI1, RPS24, RBIS, DBR1, TDG, MRPS31,
HNRNPA0, EXOSC8, MED30, PPP2R3C, H3-3A, AP1AR, TRIT1, RPL7, HSP90AB1, YEATS4, ZKSCAN4, MRPL32, C11orf58, SS18L2, FSAF1, NUFIP1, GNPAT, CETN3, RBM8A, SIRT1, UBE2D1, SNX4, GORAB, HMGB1, ZSCAN9,
TRMT10A, PUS3, AASDHPPT, SINHCAF, POLR2B, ZBTB39, RPL30, MYCL, RPS27A, SEPHS1, SRSF7, TSN, UBE2K, ILF2, MRPS31P4, CCDC112, THUMPD2, HSPE1-MOB4, RPL35A, BUD13, DCLRE1A, TOMM20, CYP2R1, FANCE, UQCC6,
CHUK, WDR75, EIF3E, DUSP12, MAGOHB, NTAQ1, BPHL, HNRNPK, ABITRAM, SVBP, MCEE, STRADB, TAF1A, ZNF664, GCFC2, ARL6IP6, DYNLT2B, ZRANB2, ZNF354A, SET, MTERF3, NVL, HNRNPA1L2, UBE2D2, COMMD2,
SFXN1, CPSF3, NCBP2, DUS4L, MIS12, EIF3EP1, LRRC40, CREB3L4, SMARCC1, NT5C3A, UBTD2, ZNF322, CASP3, CCT6A3P, LSM5, ZSCAN12, ENY2, HSF2, RPL14, SCYL2, GTF3C4, RP11-62J1.3, CAVIN4, PELI1, METTL18,
RPS23, TMEM128, ATG12, MSTO2P, ARL5B, NAP1L1, SRSF10, KLHL23, MBLAC2, MTF2, FXR1, HNRNPLL, HNRNPR, ARHGAP19, RPL6, CDKN2AIP, ZFP69, ZNF706, ACADM, KLF11, KCNT2, RP11-488L18.4, NMD3, WDCP, SYNCRIP,
TEX30, C10orf88, RPL22, MED7, MRPS14, TCERG1, NUDT15, MED4, CDCA7, ELMOD2, SLC71A1, FASTKD3, SMARCA5, NSL1, ALKBH1, EZH2, RFC4, CRIPT, PAPSS1, PAQR3, KDM1A, SPCS2, TMEM260, BLOC1S5-TXNDC5, RCN2,
SPAST, MARCHF5, ADH5, ABCA11P, PCGF6, SLC16A9, CNOT9, NDUFAF7, TDP2, SLC29A3, FASTKD2, FAM149B1, DDX39B, HAUS1, AC069282.6, MIX23, MRPS18C, MPHOSPH10, ZBTB5, ABCB10, PBRM1, KIAA1586, COG3, PRPF39, ZNF670,
BOD1, TRMT10C, TARDBP, IPO5, TMA16, XPO5, PNRC2, LSM6, GMCL1, RPS13, DPY30, FAM76B, ERH, DDX59, CCDC34, RPIA, RPAP3, NARS2, TGFBR1, CIBAR1, RBM34, PTMA, SIKE1, RPP38, NEK3,
NOP58, COQ5, MSANTD3-TMEFF1, UBE2E1, RPS6, STAMBP, TADA1, DNAAF2, RPS7, OTUD6B, MSH6, CSTF3, TMEM216, SLC25A36, RP11-408P14.1, PRPF40A, DHX57, PPAT, PSMC6, HADH, HNRNPC, MCM6, TMEM218, SNRNP27, E2F5,
ODR4, FBXO11, CASP6, NBPF11, NGDN, INTS12, EIF2B1, UBE2V2, C1orf52, ZNF202, ADGRA3, KCTD3, SUMO1, PPID, THAP12, TCP1, DHX9, ZHX1-C8orf76, DYNLT1, ZNF22, ZNF682, MTRF1, EIF3F, NFYB, MRPL1

Transcription factor: E2F6 (E2F transcription factor 6)
